Organism: Mus musculus
Source: Mouse Genome Informatics, Mammalian Phenotype annotations of single-gene genotypes
Further genes annotated only to more specific terms: 509

Genes whose perturbation gives this phenotype (5):
- Etv6 (ets variant 6): Etv6<em1(IMPC)Rbrc>/Etv6<+>
- Fbn2 (fibrillin 2): Fbn2<em1(IMPC)Rbrc>/Fbn2<em1(IMPC)Rbrc>
- Fdx2 (ferredoxin 2): Fdx2<em1(IMPC)Rbrc>/Fdx2<em1(IMPC)Rbrc>
- Nos3 (nitric oxide synthase 3, endothelial cell): Nos3<tm1Unc>/Nos3<tm1Unc> PMID:15821017
- Smtn (smoothelin): Smtn<tm1Gve>/Smtn<tm1Gve> PMID:18678771; Smtn<tm2Gve>/Smtn<tm2Gve> PMID:18678771

Phenotype: abnormal heart weight
anomaly in the average weight of the heart compared to controls
Identifier: MP:0004857
Parent terms: is a abnormal heart size
Child terms with annotated genes: increased heart weight (400); decreased heart weight (117)
